SKIL (SKI like proto-oncogene)
Homo sapiens, ChEA3 tissue library, colon

Content: genes co-expressed with the factor in samples of this tissue

Co-expressed genes (300):
XRN1 DENND1B ANKRD12 VPS13C NIPBL RC3H1 HIVEP1 COBLL1 FGD4 ZNF841 CHD9 STK17B SHOC2 NCOA2 ADGRL3 SLC30A7 GPRIN3 UTRN AHR INO80D CPEB4 GCC2 CCDC186 AKAP11 ELK4
ATF7IP SLC35F5 GOLGB1 EEA1 AFF4 ZBTB38 ZFC3H1 PLXDC2 ERBIN KMT2C SCAF11 EPS15 USF3 ZNF91 CYP2C58P LNPEP XIAP NRIP1 RESF1 MAML2 MAP3K2 GVINP1 ZDHHC21 RABGAP1L FCHO2
USP53 RAPH1 AKAP9 FNDC3A PURA CSNK1G3 DMXL1 LATS1 APC SOS1 EDEM3 FMN1 DIAPH2 FNDC3B KMT2E LACC1 PHACTR2 STXBP5 ATP11B DOCK10 FAM135A ITGA4 PCMTD1 PDS5B AKAP13
TNRC6B TLK1 RNF19A DTX3L AFF1 IQGAP1 DPP8 TUT7 LCOR ATOSA SGK1 PCGF5 NCOA3 CREBRF BAZ2B BRD10 ZNF148 SYNRG ITSN2 LMBRD2 NCOR1 RAB30 GALNT4 PIK3CG ARFGEF1
ZNF417 ENTPD7 SEC31A SETX LDLRAD4 PARP14 BMP2K BACH1 BRWD3 SECISBP2L ZNF808 CNOT6L RB1CC1 NR3C1 ASH1L SLC2A13 CHN2 HIVEP2 GNG12 UBN2 SEC24A KLHL24 LYST SPRED1 HELZ
LY75 PRLR ELF1 CYP3A5 SLC41A2 CD2AP APOL6 MON2 MIA3 RNF213 ATXN7 MGAT4A HNF4G CYBRD1 TBL1XR1 RP11-575G13.3 ABCA5 ZNF141 ARHGEF38 ADAM28 RP11-712B9.6 ARHGAP5 EMB BMPR2 FRMD4B
CEP350 JMJD1C TULP4 TMF1 ZEB2 SH3GLB1 SEC24D ZNF254 PRDM2 TC2N PTPRD VCPIP1 MBNL2 MACF1 PPP4R3B LRRFIP1 CREB3L2 FRYL FEM1C CAST PUS10 ELL2 INPP4B KLF3 GIPC2
ZNF292 NF1 FILIP1L ZNF800 DGKH CARMIL1 A1CF SOS2 RPS6KA3 LMO7 ZNF460 DNAJC3 ARID4A BOD1L1 ATAD2B DICER1 SSR1 MECOM NFIA DYRK2 GMFBP1 PLA2R1 SPCS3 CPEB2 EEIG2
TTC39B MAF PBRM1 ZC3H12C PTPRK SPG11 BLTP1 SULT1B1 GDAP2 MBNL1 SAMD9 FGD6 RP11-265G8.3 CYP4V2 CNST RASA2 SAMD12 RP11-322D14.1 DSC2 ERAP1 SEL1L CYLD KLF12 TCP11L2 SESN3
NHLRC2 SLC30A4 ZNF654 KIF2A SOX6 GOLGA4 TNKS2 PARP8 SEMA5A ACTR3 TMEM87B ARID5B PARP4 MTND4P23 SETD2 CTTNBP2NL LPGAT1 BCL2 ASXL2 TET2 RALGAPA2 EVI5 PRKAA1 ZNF33A CDH11
PGGT1B CDC42SE2 PRRC2C CCSER2 RP2 SMG1P4 N4BP2 ZHX1 ANKRD44 HIPK2 RP11-407N17.3 CUBN DENND4A STX7 GNA13 RP11-277I20.3 RICTOR NOTCH2NLA IFNAR1 DNAJC13 STAU2 KIF16B ARID1B RAPGEF5 WWP1
MYO6 POLK SEMA6D ZNF81 MIER1 EP300 SH3D19 RP11-182I10.1 PLS1 CCDC91 NAALADL2 VPS13D MTMR10 STEAP2 RP11-272L13.4 C1GALT1 CRYBG1 SLC5A12 RASSF6 B3GNT5 ZFYVE16 BROX PEAK1 ZNF43 GK
